# PD005152

Organism: Homo sapiens
Source: Probes & Drugs

Targets (4):
- CYP2C19 (cytochrome P450 family 2 subfamily C member 19): biochemical pActivity 7.0
- CYP2D6 (cytochrome P450 family 2 subfamily D member 6 (gene/pseudogene)): biochemical pActivity 5.24
- CYP3A4 (cytochrome P450 family 3 subfamily A member 4): biochemical pActivity 7.1
- IGF1R (insulin like growth factor 1 receptor): biochemical pActivity 6.41; cellular pActivity 6.41
